Organism: Rattus norvegicus
Source: Gene Ontology annotations
Aspect: biological process
Evidence codes: ISS sequence or structural similarity

Genes annotated directly (1):
- Park7 (Parkinsonism associated deglycase): involved in, ISS

GO term: positive regulation of NAD(P)H oxidase activity
Any process that activates or increases the activity of the enzyme NAD(P)H oxidase.
Identifier: GO:0033864
Synonyms: up regulation of NAD(P)H oxidase activity; up-regulation of NAD(P)H oxidase activity; upregulation of NAD(P)H oxidase activity
Parent terms: is a positive regulation of oxidoreductase activity
